# nitricoxide

Organism: Homo sapiens
Source: Harmonizome dataset GeneRIF Biological Term Annotations
Set type: biological term
Association: gene-biological term associations from literature-supported statements describing functions of genes
Measurement: association by literature curation

Genes (30):
KLF4, NOS3, STAT3, HSP90AA1, GAB1, SCARB1, HRAS, HSPA8, VCP, CYB5A, CAMK1, DUSP1, NOS1, FOXO3, CD40, VEGFA, PRKAB1, TNF, AKT1, ARF1, IRS2, TNFSF11, KDR, SERPINA4, CYGB,
NOS2, GSK3B, DRD1, IL12B, PPP2CA
